GO0005545 1 phosphatidylinositol binding
Homo sapiens, miEAA, miRWalk GO mature

microRNAs (44):
- hsa-miR-98-5p
- hsa-miR-21-5p
- hsa-miR-185-5p
- hsa-miR-30a-5p
- hsa-miR-320b
- hsa-miR-615-3p
- hsa-let-7a-5p
- hsa-miR-320a-3p
- hsa-miR-25-3p
- hsa-miR-221-3p
- hsa-miR-29c-3p
- hsa-miR-342-3p
- hsa-miR-192-5p
- hsa-miR-1-3p
- hsa-miR-148a-3p
- hsa-miR-34a-5p
- hsa-miR-223-3p
- hsa-miR-130b-3p
- hsa-miR-222-3p
- hsa-miR-375-3p
- hsa-miR-26b-5p
- hsa-miR-133a-3p
- hsa-miR-96-5p
- hsa-miR-215-5p
- hsa-miR-124-3p
- hsa-miR-193b-3p
- hsa-miR-335-5p
- hsa-miR-19a-3p
- hsa-miR-125b-5p
- hsa-miR-196b-5p
- hsa-miR-29b-3p
- hsa-miR-148b-3p
- hsa-miR-19b-3p
- hsa-miR-92a-3p
- hsa-miR-423-5p
- hsa-miR-877-3p
- hsa-miR-146a-5p
- hsa-miR-1301-3p
- hsa-miR-155-5p
- hsa-miR-106b-5p
- hsa-miR-324-5p
- hsa-let-7e-5p
- hsa-miR-376a-3p
- hsa-miR-29a-3p
